# mitochondrial DNA depletion syndrome 9

Organism: Xenopus tropicalis
Source: Alliance of Genome Resources disease annotations
Evidence codes: IEA electronic annotation

A mitochondrial DNA depletion syndrome that is characterized by infantile onset of hypotonia, lactic acidosis, severe psychomotor retardation, progressive neurologic deterioration, and excretion of methylmalonic acid, and has material basis in autosomal recessive inheritance of homozygous or compound heterozygous mutation in the alpha subunit of the succinate-CoA ligase gene on chromosome 2p11.

Associated genes (1):
- suclg1 (succinate-CoA ligase, alpha subunit): implicated via orthology, IEA based on SUCLG1 (Hsa)

Identifier: DOID:0080128
Synonyms: fatal infantile lactic acidosis; Mitochondrial DNA Depletion Syndrome 9 (Encephalomyopathic Type with Methylmalonic Aciduria); mitochondrial DNA depletion syndrome 9 (encephalomyopathic with methylmalonic aciduria); MTDPS9; SUCLG1-RELATED CONDITION
Parent terms: is a autosomal recessive disease; is a mitochondrial DNA depletion syndrome; is a lactic acidosis; is a Succinate-Coa Ligase Deficiency
